Organism: Caenorhabditis elegans
Source: Alliance of Genome Resources curated wild-type expression

Genes expressed here (3):
- egl-18 (Putative transcription factor egl-18): (Nematoda Life Stage, in situ reporter) PMID:11532911
- elt-6 (Transcription factor elt-6): (Nematoda Life Stage, in situ reporter) PMID:11532911
- ten-1 (EGF-like domain-containing protein;Teneurin-1;Tox-GHH domain-containing protein): (Nematoda Life Stage, in situ reporter) PMID:15936327

Structure: ABprpappaa
embryonic cell
Identifier: WBbt:0006355
Parent terms: is a embryonic cell
